Relations of Homo sapiens ILF3 in MSigDB transcription factor motif sets, through Pathway Commons

ILF3 has its expression controlled by ARNT; E2F1; E2F4; FOXO4; LEF1; MAX; MAZ; MYC; MYOG; NKX2-1; NRF1; RB1; SP1; SPZ1; SREBF1; TFDP1; TFDP2; YY1.